# 1600012H06Rik

Organism: Mus musculus
Source: miEAA, miRTarBase mature

microRNAs (10):
mmu-let-7b-5p, mmu-miR-141-3p, mmu-miR-17-5p, mmu-miR-185-5p, mmu-miR-200a-3p, mmu-miR-297a-5p, mmu-miR-301b-3p, mmu-miR-3473a, mmu-miR-541-5p, mmu-miR-882
